Organism: Rattus norvegicus
Source: SMPDB, Enrichment Map gene sets
Note: members projected from human orthologs

Genes (6):
Phyh Slc27a2 Aldh3a2 Abcd2 Abcd1 Hacl1

Pathway: Refsum Disease
Identifier: SMP0000451
